Organism: Homo sapiens
Source: miEAA, miRPathDB GO Biological process mature

microRNAs (20):
hsa-miR-200b-3p, hsa-miR-27a-3p, hsa-miR-518c-3p, hsa-miR-200a-3p, hsa-miR-203a-3p, hsa-miR-101-3p, hsa-miR-200c-3p, hsa-miR-141-3p, hsa-miR-138-5p, hsa-miR-33a-5p, hsa-miR-34a-3p, hsa-miR-218-5p, hsa-miR-493-3p, hsa-miR-182-5p, hsa-miR-26a-5p, hsa-miR-487a-3p, hsa-miR-1246, hsa-miR-125a-5p, hsa-miR-3939, hsa-miR-33b-5p

microRNA set: circadian rhythm
